Organism: Bos taurus
Source: Gene Ontology annotations
Aspect: biological process
Evidence codes: IEA electronic annotation

Genes annotated directly (1):
- PTPN23 (protein tyrosine phosphatase non-receptor type 23): involved in, IEA

GO term: positive regulation of homophilic cell adhesion
Any process that activates or increases the frequency, rate or extent of homophilic cell adhesion.
Identifier: GO:1903387
Synonyms: up regulation of homophilic cell adhesion; up-regulation of homophilic cell adhesion; upregulation of homophilic cell adhesion
Parent terms: is a positive regulation of cell-cell adhesion; is a regulation of homophilic cell adhesion
Regulates: positively regulates homophilic cell-cell adhesion
